GO0010043 response to zinc ion
Mus musculus, miEAA, miRWalk GO mature

microRNAs (5):
- mmu-miR-127-5p
- mmu-miR-190a-5p
- mmu-miR-22-3p
- mmu-miR-411-3p
- mmu-miR-470-5p
